# PMC10319845-mmc4.xlsx-231 EZH2 Pos siE Down up-siEZH2 Up Only

Organism: Homo sapiens
Source: Enrichr library Rummagene signatures
Set type: gene sets mined from supplementary tables of open-access papers
Resource: https://rummagene.com/

Labelled up (1871):
AASDHPPT, ABCA1, ABCB10, ABCB6, ABCC10, ABCD1, ABCG2, ABHD11, ABHD13, ABHD14B, ABHD2, ABHD3, ABHD5, ABI1, ABITRAM, ABL1, ABRAXAS1, ACBD3, ACBD5, ACLY, ACOT9, ACOX1, ACOX2, ACP2, ACSF2,
ACSL3, ACSL4, ACSL5, ACSS3, ACTG1, ACTL6A, ACTR10, ACTR2, ACVR1, ADAM10, ADAM12, ADAM17, ADAM19, ADAM8, ADAM9, ADAMTS15, ADAMTSL1, ADAMTSL4, ADAT1, ADCY7, ADCY9, ADGRE2, ADGRE5, ADGRG1, ADGRL2,
ADIPOR2, ADORA2B, AGA, AGO4, AGPAT4, AGTRAP, AHNAK, AHRR, AIM2, AIP, AK1, AKNA, AKR1C1, AKR1C2, AKR1C3, AKR1C4, ALAD, ALCAM, ALDH9A1, ALPK1, ANGPT1, ANGPTL2, ANK1, ANKFY1, ANKIB1,
ANKMY2, ANKRD13A, ANKRD13C, ANKRD54, ANKRD9, ANLN, ANO10, ANTXR2, ANXA1, ANXA11, ANXA2, ANXA2P2, ANXA6, ANXA7, ANXA8, ANXA8L1, AOX1, AP1M1, AP1S1, AP3B1, AP4E1, AP5S1, APC, APEH, APLP2,
APMAP, APOBEC3B, APOBEC3D, APOBEC3F, APOBEC3G, APOBEC3H, APOL1, APOL2, APOL3, APOL4, APOL6, APOOL, APPBP2, APPL1, APPL2, APTX, AQP1, AQP11, ARAP1, ARCN1, ARF1, ARF6, ARFGAP3, ARFIP1, ARHGAP22,
ARHGAP31, ARHGAP5, ARHGDIB, ARHGEF2, ARHGEF4, ARID4B, ARID5B, ARL16, ARL2BP, ARL5A, ARL5B, ARL6IP1, ARL6IP5, ARSB, ASB8, ASB9, ASF1A, ASPH, ASPM, ATAD2B, ATF6B, ATG10, ATG16L1, ATG16L2, ATL3,
ATOSA, ATOSB, ATP10D, ATP11B, ATP13A1, ATP13A2, ATP2B1, ATP2B4, ATP2C1, ATP5F1C, ATP5MC2, ATP5PD, ATP7A, ATP9B, ATRAID, ATXN7L3, AVEN, B2M, B3GAT3, B4GALT4, B4GALT6, BACH1, BAG2, BBIP1, BBS4,
BCAR3, BEND6, BEX3, BFAR, BHLHE40, BICRAL, BID, BIN1, BLOC1S1, BLOC1S5, BLOC1S6, BLTP1, BLVRA, BLZF1, BMP2K, BNIP3L, BORCS6, BPHL, BPNT2, BRPF3, BSCL2, BST2, BTBD10, BTBD3, BTBD6,
BTBD9, BTN2A1, BTN2A2, BTN2A3P, BUB1, BUB3, C1GALT1, C1GALT1C1, C1QTNF6, C1RL, C3AR1, C8orf44-SGK3, CALB2, CALCOCO2, CALHM2, CALHM3, CALM1, CALR, CALU, CAMK2G, CAP1, CAP2, CAPG, CAPN1, CAPN2,
CAPN5, CAPNS1, CAPRIN2, CARD10, CARD19, CASC3, CASK, CASP3, CASP7, CASP8, CASTOR1, CAT, CAV1, CAV2, CAVIN1, CAVIN2, CAVIN3, CBR1, CBR3, CBR4, CBX5, CC2D1B, CC2D2A, CCBE1, CCDC112,
CCDC125, CCDC127, CCDC15, CCDC167, CCDC28B, CCDC47, CCDC68, CCDC71L, CCDC80, CCDC88A, CCDC90B, CCDC91, CCM2, CCNA2, CCNB1IP1, CCNB2, CCND3, CCNJ, CCNQ, CCPG1, CCRL2, CCSAP, CD24, CD274, CD276,
CD34, CD47, CD59, CD63, CD68, CD81, CD82, CD9, CDC123, CDC42BPA, CDC42BPB, CDC42SE1, CDC50A, CDC7, CDCA3, CDIN1, CDK14, CDK15, CDK5, CDKN1B, CDKN2C, CDKN2D, CDKN3, CDON, CDS2,
CDV3, CENPL, CENPT, CEP112, CEP164, CEP170, CEP19, CEP250, CEP55, CEP85L, CEP89, CERK, CERT1, CFB, CFL2, CFP, CGGBP1, CHIC1, CHMP2A, CHMP7, CHPF2, CHST11, CHST4, CHSY1, CHURC1,
CHURC1-FNTB, CIAO1, CIITA, CISD2, CKAP2, CKAP2L, CKLF, CKS1B, CLDND1, CLEC2D, CLGN, CLIC1, CLIC4, CLTB, CMBL, CMKLR2, CNIH4, CNOT12, CNPY4, CNTRL, COG4, COG5, COG7, COL13A1, COL16A1,
COL17A1, COL1A2, COL5A1, COL5A2, COL6A3, COL8A1, COMMD2, COMMD8, COPA, COPB1, COPG1, COPG2, COPS7A, COQ10B, COQ3, COQ5, COXFA4, CPA4, CPED1, CPM, CPNE3, CPT1B, CPT2, CREB3L1, CREB5,
CREBRF, CRIPT, CRISPLD2, CRLF3, CROT, CRTAP, CRY2, CRYZ, CSF1, CSF1R, CSPG4, CSRP1, CST7, CTBP2, CTPS2, CTSB, CTSD, CTSH, CTSO, CTSW, CTTN, CUL7, CUL9, CWC15, CWC25,
CXCL11, CYB5B, CYB5R3, CYB5R4, CYBRD1, CYFIP1, CYLD, CYP20A1, CYP4V2, CYREN, CYTH1, CYTH2, CYTH4, DAAM1, DAB2IP, DALRD3, DARS1, DBNL, DBT, DCAKD, DCBLD2, DCP2, DCTN1, DCTN2, DCTN3,
DCTN6, DCUN1D1, DDB2, DDIT4, DDX60, DECR1, DEF6, DENND3, DENND4C, DENND6A, DEPDC7, DESI2, DGCR2, DGKA, DGKE, DGKH, DHRS7, DHTKD1, DHX57, DHX58, DISP2, DIXDC1, DLG1, DNAH2, DNAJB1,
DNAJB5, DNAJC18, DNAJC25, DNAJC25-GNG10, DNASE1L1, DNM2, DOCK2, DOLK, DOP1B, DPP8, DPY19L1, DPYSL3, DR1, DRAP1, DRG2, DSN1, DTD2, DTX3L, DUSP10, DUSP18, DUSP19, DUSP7, DYNC1I2, DYNC1LI2, DYNC2LI1,
DYNLT1, DYNLT3, ECE1, ECH1, ECI2, ECM1, EDEM1, EDIL3, EDN2, EFHC1, EHBP1L1, EHF, EHHADH, EHMT2, EI24, EID1, EIF2D, EIF2S3, EIF2S3B, EIF4E2, ELK3, ELMOD2, ELOVL1, ELOVL5, ELOVL6,
EML2, EML3, EML4, EMP1, EMP2, EMP3, ENC1, ENO1, ENPP1, ENTPD4, ENTPD7, EOGT, EPHB2, EPHB4, EPHX4, EPN2, EPOR, EPS15, ERBB2, ERCC4, ERCC5, EREG, ERGIC1, ERGIC2, ERGIC3,
ERLEC1, ERLIN2, ESD, ESPL1, ESYT1, ETAA1, ETFB, ETFDH, ETV1, EVI5, EVI5L, EXOC1, EXOC6, EXOC7, EZR, F2RL1, F2RL3, F3, F8, FAABTP, FADD, FAF2, FAH, FAM114A1, FAM120A,
FAM131A, FAM13C, FAM149B1, FAM161B, FAM177A1, FAM20C, FAM217B, FAM3A, FAM50B, FAM76A, FAM8A1, FANCC, FAR1, FAXDC2, FBXL2, FBXO27, FBXO45, FCHSD1, FECH, FEZ2, FGFR1, FH, FHIP2A, FHL1, FIS1,
FKBP14, FKBP2, FKBP5, FKBP7, FKBP8, FKTN, FLNB, FLNC, FLT3LG, FLVCR2, FMNL1, FMNL2, FN1, FNDC3A, FNDC3B, FNTB, FOXRED1, FPR1, FRMD4A, FSCN1, FTSJ1, FYN, FYTTD1, FZR1, G3BP2,
GAB1, GABPB2, GALM, GALNT1, GALNT2, GALNT4, GALNT5, GALNT7, GAS6, GATAD1, GBP1, GBP2, GBP3, GCLM, GCNT1, GGCX, GGT1, GGT2P, GGT3P, GGTLC1, GGTLC2, GGTLC3, GINS1, GIPC1, GIT2,
GLB1L, GLCE, GLE1, GLG1, GLI2, GLT8D1, GLTP, GM2A, GMCL1, GMCL2, GMIP, GNA13, GNA15, GNAI3, GNE, GNG10, GNG11, GNG12, GNG5, GNG5B, GNL3L, GNPAT, GNPDA1, GNPTAB, GNS,
GOLGA1, GOLGA2, GOLM2, GPAT3, GPATCH11, GPC6, GPER1, GPR155, GPR39, GPSM2, GPX8, GRAMD1B, GRAMD4, GSDMD, GSDME, GSN, GSTCD, GSTK1, GSTO1, GTF2A1, GTF2B, GTF2H3, GTF3A, GTSE1, GXYLT2,
GYS1, H2AJ, H6PD, HABP4, HADHB, HBP1, HCFC2, HDAC6, HDGFL3, HDHD2, HEATR5A, HEATR6, HEG1, HELZ2, HERC3, HERC4, HERC6, HFE, HGS, HGSNAT, HIP1, HIPK3, HIRIP3, HJURP, HK1,
HK2, HLA-DMA, HLTF, HM13, HMG20B, HMGA2, HMGB1, HMGN1, HNMT, HNRNPUL2, HOMER3, HOOK3, HPCAL1, HPF1, HPS3, HPS6, HRH1, HS2ST1, HSBP1L1, HSD3B7, HSPG2, HTATIP2, HYCC2, IARS2, ICMT,
IDE, IDH1, IDH3G, IER3IP1, IFFO2, IFI27, IFI27L1, IFI27L2, IFI35, IFI44, IFIH1, IFIT1, IFIT1B, IFIT2, IFIT3, IFITM1, IFITM2, IFITM3, IFNAR1, IFNGR1, IFT22, IFT46, IGF2BP3, IGFBP4, IGFBP7,
IGIP, IKBKE, IKZF2, IL10RB, IL13RA1, IL15RA, IL17RC, IL17RD, IL17RE, IL1RAP, ILK, INAFM2, ING2, INPP4A, INPP5E, INPP5F, INSC, INSIG2, INSYN2B, INTS7, INVS, IQCE, IQCJ-SCHIP1, IQGAP3, IRAK1BP1,
IRAK4, IRF2BP2, IRF2BPL, IRF9, ISCA2, ISCU, ISG20L2, ISY1, ISY1-RAB43, ITFG1, ITGA1, ITGA2, ITGA5, ITGA6, ITGAV, ITGB1, ITM2C, ITPR1, ITPRIP, IVD, JAK2, JCAD, JPH2, KANK1, KAT2B,
KBTBD3, KBTBD4, KBTBD7, KCNIP3, KCNJ15, KCNN4, KCTD18, KCTD21, KDM1B, KHNYN, KIAA0232, KIAA0319L, KIAA0408, KIAA0513, KIAA1143, KIF13A, KIF14, KIF1B, KIF20A, KIF2A, KIF3A, KIF3B, KIF3C, KIFBP, KIFC1,
KITLG, KLF10, KLF3, KLF5, KLF7, KLHDC10, KLHL20, KLHL28, KLHL4, KLHL42, KNSTRN, KRIT1, KRT15, KRT81, KYAT3, LAMB1, LAMB2, LAMB3, LAMC1, LAMP2, LAMTOR3, LAPTM5, LARP6, LASP1, LATS1,
LBR, LCLAT1, LCORL, LDLR, LDLRAP1, LFNG, LGALS1, LGALS3BP, LGR4, LHFPL6, LIFR, LIMS1, LIPA, LLGL1, LMBR1L, LMBRD1, LMLN, LMO4, LNPK, LOX, LOXL2, LOXL4, LPCAT1, LPCAT2, LPCAT4,
LPIN1, LRP1, LRP10, LRRC42, LRRC57, LRRC58, LRRFIP2, LTBP2, LTBR, LTV1, LXN, LY96, LYPLA1, LYRM7, LZTR1, LZTS1, LZTS2, MACF1, MAGED1, MAGED2, MAGI3, MAIP1, MAK16, MAMDC2, MAMLD1,
MAN1B1, MAN2B2, MANEA, MANF, MANSC1, MAP2K6, MAP3K1, MAP3K12, MAP3K13, MAP3K3, MAP3K6, MAP4K3, MAP4K4, MAPK12, MAPK13, MAPK6, MAPK8IP3, MAPK9, MARCHF2, MARF1, MATCAP2, MAVS, MBNL1, MBNL2, MCRIP1,
MDFIC, MEAK7, MED11, MED19, MED21, MED29, MED6, MEF2A, MEGF9, MET, METTL13, METTL6, MFSD1, MFSD8, MGAT5B, MGLL, MGME1, MGST3, MIB1, MICAL1, MIDEAS, MIGA1, MINDY1, MINDY2, MKNK1,
MLKL, MLPH, MLXIP, MMP1, MMP14, MMP16, MMUT, MNDA, MOB3A, MOCS3, MON2, MORC3, MORC4, MORF4L1, MOSPD3, MPDU1, MPLKIP, MPP4, MPZL1, MR1, MRC2, MRI1, MRPS18B, MSANTD3, MSANTD3-TMEFF1,
MSANTD4, MSLN, MSRB3, MT1X, MT2A, MTF2, MTHFR, MTMR11, MTMR12, MTO1, MTPN, MTR, MTRES1, MTRFR, MVB12A, MVP, MXRA8, MYBL1, MYBL2, MYDGF, MYH15, MYL12A, MYL12B, MYL6, MYO10,
N4BP2, NAA20, NAB2, NADSYN1, NAP1L5, NAV3, NCEH1, NCK1, NCOA2, NDP, NDRG3, NDUFA13, NDUFA5, NDUFS2, NECTIN2, NECTIN3, NEK2, NELFE, NFATC2IP, NFIA, NFIB, NFS1, NHS, NIBAN2, NIPSNAP1,
NIPSNAP3A, NIPSNAP3B, NIT1, NLRC5, NLRP3, NME4, NME6, NMI, NMRAL1, NNMT, NOD1, NPC1, NPEPL1, NPTN, NRAS, NRBP2, NRP1, NRSN2, NSD2, NSF, NSUN4, NT5C1B, NT5C1B-RDH14, NT5E, NTAN1,
NTHL1, NUBPL, NUCB1, NUCB2, NUFIP2, NUMB, NUP58, NUP62, OAS1, OAS2, OASL, ODAPH, ODF2, OIP5, OPA1, OPA3, OPTN, ORAI1, ORAI3, OS9, OSBPL10, OSBPL6, OSBPL7, OSBPL8, OSBPL9,
OSR1, OSTF1, OTUB2, OTUD1, OTUD4, OXTR, P2RY2, P3H1, P4HB, PAFAH1B1, PAFAH1B3, PAFAH2, PAG1, PALLD, PALM2AKAP2, PANK3, PAPSS1, PAPSS2, PARP12, PARP14, PARP3, PARP4, PARP9, PARPBP, PARVA,
PAWR, PBRM1, PBX4, PC, PCGF1, PCMTD1, PCNA, PCYOX1, PDCD1LG2, PDE4D, PDE6D, PDGFRB, PDIA4, PDIA5, PDK1, PDLIM5, PDZD11, PEX10, PEX12, PEX13, PEX2, PEX6, PGAM1, PGAM4, PGAM5,
PGAP3, PGGT1B, PGM1, PGM2L1, PGM3, PGRMC1, PHAX, PHKB, PI16, PI4K2B, PICALM, PIGK, PIGV, PIK3R1, PIK3R2, PIMREG, PIP4K2A, PIP4K2B, PIP4P2, PITPNM2, PITRM1, PJA1, PJA2, PKD2, PKM,
PKNOX1, PLA2G15, PLAG1, PLAT, PLBD1, PLCL2, PLEK2, PLEKHA5, PLEKHB2, PLEKHF1, PLEKHG4, PLEKHG5, PLIN3, PLPP1, PLPP3, PLS3, PLXNA1, PLXNB3, PML, PMM1, PNKD, PNPLA6, PNRC2, POC1B-GALNT4, PODXL,
POFUT1, POLD4, POLH, POLR1F, POLR2K, POMGNT1, PPID, PPIL3, PPIL4, PPM1B, PPM1M, PPP1CA, PPP1CC, PPP1R18, PPP2CA, PPP2R3A, PPP2R5A, PPP2R5D, PPP2R5E, PPP3CB, PPP4R2, PPT2, PPWD1, PRC1, PRDX3,
PRELID2, PRELID3B, PRICKLE2, PRKAB2, PRKCA, PRKCE, PRKCSH, PRNP, PROM2, PRPF6, PRPSAP1, PRR11, PRR14L, PRR5L, PRRC1, PRSS23, PRSS8, PRTG, PRXL2A, PSKH1, PSMB10, PSMB2, PSMB8, PSMB9, PSMF1,
PSRC1, PTER, PTGFR, PTGR2, PTGR3, PTK6, PTP4A2, PTPN12, PTPN18, PTPN22, PTPN4, PTPRA, PTPRE, PTPRG, PTPRJ, PTPRM, PTTG1IP, PTX3, PUDP, PURA, PXK, PXMP4, PYGB, PYHIN1, PYM1,
PYROXD1, PYROXD2, R3HDM1, RAB11A, RAB14, RAB20, RAB21, RAB27B, RAB36, RAB38, RAB3D, RAB6A, RAB6C, RAB6D, RABAC1, RABGAP1L, RAC2, RAD1, RAD23B, RALB, RALGAPA1, RALGPS2, RANBP6, RAP2A, RAP2B,
RARRES2, RASA1, RASA2, RASSF4, RBM43, RBM47, RBM7, RBMS1, RBPJ, RBSN, RCCD1, RCSD1, RDH14, RELL1, RETSAT, RFFL, RFTN1, RFX7, RGL1, RGL2, RGS12, RGS14, RGS3, RGS4, RHBDL2,
RHNO1, RHOBTB2, RHOC, RHOU, RIGI, RIN1, RMDN1, RNASE4, RNASEL, RNASET2, RNF103, RNF128, RNF13, RNF149, RNF181, RNF19A, RNF20, RNF213, RNF215, RNF217, RNF6, RNPEP, RNPEPL1, ROBO4, ROCK2,
ROR1, RP2, RPH3AL, RPL39L, RPL7A, RPL7L1, RPS6KA3, RPS6KA4, RRAGA, RRAS, RRM2B, RSAD2, RSBN1L, RSU1, RTCA, RTL3, RTL6, RTL8A, RTL8B, RTL8C, RUFY2, RUFY3, RUNX2, S100A10, S100A11,
S100A13, S100A16, S100A2, S100A3, S100A4, SACK1A, SAFB, SAFB2, SAMD9L, SAP30, SARDH, SATB2, SBF2, SCAF11, SCAF8, SCARB2, SCG2, SCHIP1, SCNN1A, SCRN1, SCRN2, SCRN3, SCYL3, SDHA, SEC22C,
SEC24C, SEC24D, SEC62, SELENBP1, SELENOF, SELPLG, SEMA3B, SEMA3C, SEMA4B, SENP7, SEPTIN10, SEPTIN4, SEPTIN6, SEPTIN7, SEPTIN9, SERINC1, SERINC3, SERPINA1, SERPINB7, SERPINB8, SERPINH1, SESN1, SF3B3, SFR1, SFT2D2,
SFXN3, SGCE, SGK3, SGMS1, SH2B3, SH2D4A, SH3BGRL, SH3BGRL3, SH3BP2, SH3BP5L, SH3D19, SH3GLB1, SH3RF2, SH3RF3, SH3TC1, SH3TC2, SHC1, SHC3, SHISA2, SHISA4, SHISA5, SHLD2, SHOC2, SHPK, SIAE,
SIKE1, SIN3B, SIPA1, SIRT7, SKIC2, SKIC3, SLAIN2, SLC11A2, SLC12A4, SLC12A6, SLC12A9, SLC16A5, SLC17A5, SLC18B1, SLC22A4, SLC23A2, SLC25A1, SLC25A11, SLC25A12, SLC25A20, SLC25A43, SLC25A46, SLC25A5, SLC25A51, SLC25A52,
SLC26A2, SLC26A6, SLC27A1, SLC29A1, SLC2A1, SLC2A6, SLC30A6, SLC30A7, SLC31A1, SLC35A1, SLC35B2, SLC35D2, SLC35E4, SLC35F2, SLC37A1, SLC38A1, SLC38A10, SLC38A4, SLC39A13, SLC41A3, SLC46A3, SLC49A3, SLC50A1, SLC61A1, SLC67A1,
SLC6A6, SLC71A1, SLC9A7, SLC9D1, SLCO1B1, SLCO1B3, SLCO1B7, SLCO4A1, SMAD5, SMARCA2, SMARCAL1, SMG1, SMIM14, SMIM29, SMPD1, SMTN, SMURF2, SNAI2, SNCG, SNRNP35, SNTB2, SNUPN, SNX1, SNX14, SNX17,
SNX2, SNX21, SNX25, SNX29, SNX29P2, SNX33, SNX4, SOCS6, SOCS7, SORD, SOS2, SOWAHC, SP100, SPACA6, SPATA20, SPATS2L, SPC24, SPDEF, SPIN1, SPOCD1, SPOPL, SPPL2A, SPTLC2, SPTLC3, SQOR,
SRD5A1, SRD5A3, SRGAP2, SRPK2, SRPRB, SRPX, SRPX2, SSR2, ST13, ST13P4, ST13P5, ST3GAL1, ST3GAL2, ST3GAL6, ST8SIA4, STAC, STARD13, STARD3, STARD8, STAT1, STAT6, STBD1, STC1, STIMATE, STING1,
STK10, STK26, STK38L, STK39, STOML1, STPG1, STRBP, STRN, STRN3, STUB1, STX12, STX18, STX1A, STX3, STXBP3, STXBP5, SUCO, SUFU, SUMF2, SUN1, SUPT3H, SUPT5H, SUV39H2, SVBP, SWAP70,
SYAP1, SYCP2L, SYNE1, SYNE3, SYNPO, SYTL4, TAF13, TAF7, TAGLN2, TANK, TAP1, TAP2, TARS2, TBC1D2B, TBCB, TBCCD1, TBL1XR1, TCAIM, TCEA1, TCEAL8, TCEAL9, TCF19, TCF25, TCIRG1, TCN2,
TDP1, TDP2, TECPR1, TENT2, TENT5A, TENT5C, TET1, TEX264, TFG, TFPI2, TGFB1, TGFB1I1, TGFBR1, TGFBR3, TGM2, TGOLN2, THBD, THSD4, THUMPD3, TICAM2, TIMMDC1, TIMP1, TIMP2, TIMP3, TIMP4,
TINF2, TIPARP, TLN2, TLR3, TLR4, TM7SF3, TMBIM1, TMBIM4, TMC7, TMCO4, TMED3, TMED4, TMED5, TMED7, TMED7-TICAM2, TMEFF1, TMEM101, TMEM106B, TMEM117, TMEM120A, TMEM123, TMEM127, TMEM131, TMEM135, TMEM140,
TMEM144, TMEM14A, TMEM161B, TMEM164, TMEM167B, TMEM175, TMEM209, TMEM219, TMEM245, TMEM250, TMEM267, TMEM33, TMEM35B, TMEM43, TMEM44, TMEM50B, TMEM53, TMEM59, TMEM87B, TMEM94, TMEM97, TMOD3, TMTC3, TMTC4, TMX1,
TMX4, TNC, TNFAIP8, TNFRSF10A, TNFRSF10B, TNFRSF10C, TNFRSF10D, TNFRSF1A, TNFSF10, TNFSF12, TNFSF12-TNFSF13, TNIK, TNKS2, TNPO1, TNRC6B, TNRC6C, TNS2, TOB2, TOGARAM1, TOGARAM2, TOPBP1, TOR4A, TPBG, TPK1, TPM1,
TPM2, TPM3, TPM4, TPMT, TPR, TRAK2, TRAM1, TRAPPC10, TRAPPC11, TRAPPC6B, TRERF1, TRIM14, TRIM2, TRIM21, TRIM23, TRIM25, TRIM3, TRIM34, TRIM45, TRIM47, TRIM65, TRIOBP, TRIP10, TRIP11, TRIQK,
TRNAU1AP, TRPM4, TRUB1, TSC2, TSEN15, TSHZ1, TSNAX, TSPAN17, TSPAN5, TTC39B, TTC39C, TTC7A, TTC9C, TTLL1, TTYH3, TUBA1C, TUBD1, TUBGCP2, TWF2, TXNDC12, TXNDC15, TXNIP, UACA, UBA7, UBE2E3,
UBE2G2, UBE2K, UBE2Q1, UBR1, UBR7, UBXN2A, UCKL1, UEVLD, UFL1, UGCG, UGP2, ULBP1, ULBP2, ULBP3, UMAD1, UNC13B, UQCR10, USO1, USP12, USP15, USP16, USP33, USP35, USP5, UTP23,
VAMP8, VANGL1, VEZF1, VHL, VIM, VKORC1L1, VOPP1, VPS16, VPS25, VPS26B, VPS26C, VPS28, VPS29, VPS33A, VPS4B, VSIG10, VSIR, VTA1, WASHC3, WASHC4, WASHC5, WASL, WBP11, WDFY1, WDFY2,
WDR1, WDR47, WDR82, WDR91, WEE1, WIPI1, WNT5B, WSB1, WT1, WWP1, WWTR1, XAF1, XKR8, XPR1, XRCC5, XRN1, XYLT2, YIPF1, YIPF4, YJU2B, YME1L1, YTHDF3, YWHAG, YWHAZ, ZBTB20,
ZBTB41, ZBTB43, ZC3HAV1, ZCCHC24, ZDHHC2, ZEB1, ZFP37, ZHX1, ZHX3, ZMAT5, ZMPSTE24, ZMYM2, ZMYM3, ZMYND8, ZNF106, ZNF107, ZNF160, ZNF185, ZNF208, ZNF217, ZNF22, ZNF268, ZNF280D, ZNF318, ZNF347,
ZNF367, ZNF438, ZNF484, ZNF486, ZNF506, ZNF511, ZNF516, ZNF518B, ZNF605, ZNF665, ZNF679, ZNF697, ZNF722, ZNF729, ZNF735, ZNF880, ZNF91, ZNF99, ZNFX1, ZSCAN26, ZYG11B

Study: PMC10319845
